Gene set: ACSL3-AS1
Species: Homo sapiens
Database: Enrichr library lncHUB lncRNA Co-Expression
Set type: genes whose expression correlates most with the named gene across public RNA-seq samples
Resource: https://amp.pharm.mssm.edu/lnchub/

Genes (100):
- ADAM20 (ADAM metallopeptidase domain 20)
- ANKAR (ankyrin and armadillo repeat containing)
- ANKRD36C (ankyrin repeat domain 36C)
- ANKRD61 (ankyrin repeat domain 61)
- ARL13A (ARF like GTPase 13A)
- ATAD2B (ATPase family AAA domain containing 2B)
- BRWD1 (bromodomain and WD repeat domain containing 1)
- C11orf65 (chromosome 11 open reading frame 65)
- CCDC7 (coiled-coil domain containing 7)
- CD200R1L (CD200 receptor 1 like)
- CHORDC1 (cysteine and histidine rich domain containing 1)
- DGKH (diacylglycerol kinase eta)
- DNAH14 (dynein axonemal heavy chain 14)
- DNAJB14 (DnaJ heat shock protein family (Hsp40) member B14)
- FSIP2 (fibrous sheath interacting protein 2)
- GCNT7 (glucosaminyl (N-acetyl) transferase family member 7)
- GDAP2 (ganglioside induced differentiation associated protein 2)
- GLIPR1L1 (GLIPR1 like 1)
- GPR18 (G protein-coupled receptor 18)
- GPR52 (G protein-coupled receptor 52)
- GPR82 (G protein-coupled receptor 82)
- HAPSTR1 (HUWE1 associated protein modifying stress responses)
- HYCC2 (hyccin PI4KA lipid kinase complex subunit 2)
- INO80D (INO80 complex subunit D)
- INTS6 (integrator complex subunit 6)
- KDM7A (lysine demethylase 7A)
- KRABD5 (KRAB domain containing 5)
- LCOR (ligand dependent nuclear receptor corepressor)
- LIN7C (lin-7 cell polarity scaffold C)
- MAP3K2 (mitogen-activated protein kinase kinase kinase 2)
- MBD5 (methyl-CpG binding domain protein 5)
- MKLN1 (muskelin 1)
- MON2 (MON2 regulator of endosome-to-Golgi trafficking)
- MYSM1 (Myb like, SWIRM and MPN domains 1)
- N4BP2L2 (NEDD4 binding protein 2 like 2)
- NEBL (nebulette)
- NFAT5 (nuclear factor of activated T cells 5)
- NHLRC2 (NHL repeat containing 2)
- NOTCH2NLA (notch 2 N-terminal like A)
- NUFIP2 (nuclear FMR1 interacting protein 2)
- OCLM
- OR1L6 (olfactory receptor family 1 subfamily L member 6)
- PBOV1 (prostate and breast cancer overexpressed 1)
- PGGT1B (protein geranylgeranyltransferase type I subunit beta)
- PHC3 (polyhomeotic homolog 3)
- PLEKHA3 (pleckstrin homology domain containing A3)
- POU5F2 (POU domain class 5, transcription factor 2)
- PP2D1 (protein phosphatase 2C like domain containing 1)
- PRSS48 (serine protease 48)
- PUS7L (pseudouridine synthase 7 like)
- RASA2 (RAS p21 protein activator 2)
- RBM12B (RNA binding motif protein 12B)
- RC3H1 (ring finger and CCCH-type domains 1)
- RLIM (ring finger protein, LIM domain interacting)
- RO60 (Ro60, Y RNA binding protein)
- SHPRH (SNF2 histone linker PHD RING helicase)
- SLC30A7 (solute carrier family 30 member 7)
- SLC9C1 (solute carrier family 9 member C1)
- SPDYE1 (speedy/RINGO cell cycle regulator family member E1)
- SPDYE16 (speedy/RINGO cell cycle regulator family member E16)
- SPDYE5 (speedy/RINGO cell cycle regulator family member E5)
- SPDYE9 (speedy/RINGO cell cycle regulator family member E9)
- SPMIP2 (sperm microtubule inner protein 2)
- SUMO4 (small ubiquitin like modifier 4)
- TAS2R13 (taste 2 receptor member 13)
- TAS2R19 (taste 2 receptor member 19)
- TAS2R20 (taste 2 receptor member 20)
- TAS2R3 (taste 2 receptor member 3)
- TAS2R30 (taste 2 receptor member 30)
- TAS2R31 (taste 2 receptor member 31)
- TAS2R4 (taste 2 receptor member 4)
- TAS2R46 (taste 2 receptor member 46)
- TAS2R50 (taste 2 receptor member 50)
- TMEM161B (transmembrane protein 161B)
- TVP23C (trans-golgi network vesicle protein 23 homolog C)
- TYW5 (tRNA-yW synthesizing protein 5)
- UBN2 (ubinuclein 2)
- USP45 (ubiquitin specific peptidase 45)
- VMP1 (vacuole membrane protein 1)
- VPS13A (vacuolar protein sorting 13 homolog A)
- VPS13C (vacuolar protein sorting 13 homolog C)
- WDR74 (WD repeat domain 74)
- ZBTB37 (zinc finger and BTB domain containing 37)
- ZNF124 (zinc finger protein 124)
- ZNF207 (zinc finger protein 207)
- ZNF283 (zinc finger protein 283)
- ZNF451 (zinc finger protein 451)
- ZNF460 (zinc finger protein 460)
- ZNF518A (zinc finger protein 518A)
- ZNF587B (zinc finger protein 587B)
- ZNF678 (zinc finger protein 678)
- ZNF717 (zinc finger protein 717)
- ZNF780B (zinc finger protein 780B)
- ZNF782 (zinc finger protein 782)
- ZNF800 (zinc finger protein 800)
- ZNF852 (zinc finger protein 852)
- ZNF891 (zinc finger protein 891)
- ZNF91 (zinc finger protein 91)
- ZNG1C (Zn regulated GTPase metalloprotein activator 1C)
- ZNG1E (Zn regulated GTPase metalloprotein activator 1E)
